# thiamine metabolic process

Organism: Bos taurus
Source: Gene Ontology annotations
Aspect: biological process
Evidence codes: IEA electronic annotation; ISS sequence or structural similarity

The chemical reactions and pathways involving thiamine (vitamin B1), a water soluble vitamin present in fresh vegetables and meats, especially liver.

Genes annotated directly (3):
- ACP3 (acid phosphatase 3): involved in, ISS
- THTPA (thiamine triphosphatase): involved in, IEA
- TPK1 (thiamin pyrophosphokinase 1): involved in, IEA

Identifier: GO:0006772
Synonyms: thiamin metabolic process; thiamin metabolism; thiamine metabolism; vitamin B1 metabolic process; vitamin B1 metabolism
Parent terms: is a primary alcohol metabolic process; is a thiamine-containing compound metabolic process
Child terms with annotated genes: thiamine biosynthetic process (1)
